Organism: Mus musculus (genes given as human orthologs)
Source: Harmonizome dataset MPO Gene-Phenotype Associations
Set type: phenotype
Association: gene-phenotype associations from phenotyping studies of knockout mice
Measurement: association by various assays depending on phenotype

Genes (48):
AFG3L2, FA2H, BACE1, GAN, CCR10, TLR4, CANX, MBP, PLP1, HSPG2, NFE2L2, ERBIN, DST, KEL, QKI, LAMA4, GABBR1, SLC12A6, ZNF24, GPM6B, GJB1, CERS2, CLDN11, CLCN2, XK,
CNTNAP1, SBF2, CNTF, LEPR, FIG4, APOE, LPIN1, CD86, MAG, MPZ, LPAR5, SLC17A5, PLA2G6, LGI4, GALC, PSAP, NEFM, PMP22, MT-ND6, SCYL1, ABCA2, NRDC, FGD4

Set: abnormal myelin sheath morphology
any structural anomaly of the insulating envelope that surrounds nerve fibers or axons (Mammalian Phenotype Ontology, MP_0003871)
Link: http://www.informatics.jax.org/searches/Phat.cgi?id=MP:0003871
